Acetyl-CoA:lyso-PAF acetyltransferase (PCAT)
Therapeutic Target Database, successful target

Gene: LPCAT1; LPCAT2
Synonyms: Lysophosphatidylcholine acyltransferase; LysoPC acyltransferase; LysoPAFAT; Lyso-PAF acetyltransferase; LPCAT; LPC acyltransferase; Acyltransferase-like; Acetyl-CoA:lyso-platelet-activating factor acetyltransferase; AYTL; 1-alkylglycerophosphocholine O-acetyltransferase; 1-acylglycerophosphocholine O-acyltransferase
Function: Possesses both acyltransferase and acetyltransferase activities.  Mediates the conversion of 1-acyl-sn-glycero-3-phosphocholine (LPC) into phosphatidylcholine (PC), a major component of cell membranes and a PAF precursor. 

Drugs by highest clinical status
Approved: Quercetin (inhibitor); B-Lactams (inhibitor)
